# lipid hydroxylation

Organism: Homo sapiens
Source: miEAA, miRPathDB GO Biological process mature

microRNAs (1):
hsa-miR-3191-5p
